inositol trisphosphate biosynthetic process
Dictyostelium discoideum, Gene Ontology annotations

The chemical reactions and pathways resulting in the formation of inositol trisphosphate, 1,2,3,4,5,6-cyclohexanehexol, with three phosphate groups attached.

Identifier: GO:0032959
Synonyms: inositol trisphosphate anabolism; inositol trisphosphate biosynthesis; inositol trisphosphate formation; inositol trisphosphate synthesis; IP3 biosynthesis; IP3 biosynthetic process
Parent terms: is a inositol trisphosphate metabolic process; is a inositol phosphate biosynthetic process
Aspect: biological process
Evidence codes: IMP mutant phenotype

Genes annotated directly (1):
- plc (phosphoinositide-specific phospholipase C): involved in, IMP PMID:17535967; IMP PMID:8156999
